angiosarcoma
Homo sapiens, Harmonizome dataset GeneRIF Biological Term Annotations

A malignant tumor arising from the endothelial cells of the blood vessels. Microscopically, it is characterized by frequently open vascular anastomosing and branching channels. The malignant cells that line the vascular channels are spindle or epithelioid and often display hyperchromatic nuclei. Angiosarcomas most frequently occur in the skin and breast. Patients with long-standing lymphedema are at increased risk of developing angiosarcoma. (Experimental Factor Ontology, EFO_0003968)

Set type: biological term
Association: gene-biological term associations from literature-supported statements describing functions of genes
Measurement: association by literature curation

Genes (32):
PIK3CA MTOR PROX1 PDPN MYC ENG RET ERG TP63 HIF1A WWTR1 KDR PTPRB STAT3 KIT PLCG1 RELA PDGFRB TP53 IL6 AKT1 ANXA2 CCND1 VEGFA TLE3
FLI1 WT1 NFKB1 CLDN5 PTEN FLT4 CAMTA1
